negative regulation of type 2 immune response
Mus musculus, Gene Ontology annotations

Any process that stops, prevents, or reduces the frequency, rate, or extent of a type 2 immune response.

Identifier: GO:0002829
Synonyms: down regulation of type 2 immune response; down-regulation of type 2 immune response; downregulation of type 2 immune response
Parent terms: is a regulation of type 2 immune response; is a negative regulation of immune response
Regulates: negatively regulates type 2 immune response
Child terms with annotated genes: negative regulation of T-helper 2 cell differentiation (7); negative regulation of T-helper 2 cell cytokine production (3)
Aspect: biological process
Evidence codes: IBA biological aspect of ancestor; IGI genetic interaction; IMP mutant phenotype

Genes annotated directly (7):
- Ccr2 (C-C motif chemokine receptor 2): involved in, IMP PMID:14662900
- Il27ra (interleukin 27 receptor, alpha): acts upstream of or within, IMP PMID:11057672 | involved in, IBA
- Arg2 (arginase type II): involved in, IMP PMID:27214549
- Bcl6 (B cell leukemia/lymphoma 6): acts upstream of or within, IGI with Stat6 PMID:10438949
- Ndfip1 (Nedd4 family interacting protein 1): acts upstream of or within, IMP PMID:17137798
- Stat6 (signal transducer and activator of transcription 6): acts upstream of or within, IGI with Bcl6 PMID:10438949
- Zfp35 (zinc finger protein 35): acts upstream of or within, IMP PMID:19783676

Further genes annotated to more specific terms (8):
Arg1, Socs5, Ascl2, Tbx21, Anxa1, Irf1, Ifnb1, Hlx
